Transcription factor: MET28 (Met28p)
Organism: Saccharomyces cerevisiae
Source: TFLink, small- and large-scale evidence

Targets (4132):
RPL23A, HOF1, DMA2, TKL1, LCB2, RPS11A, SAP190, SEN2, NAT5, TLD1, ATP15, SEM1, MMS1, FRS1, MUM3, TPO1, YPS1, SCS3, ATH1, DPM1, SMF1, MCK1, YJU3, APD1, NDC1,
CAR2, PMD1, YVC1, IMA4, TPA1, SSA2, PAU3, MSS1, PEX6, POM33, LCD1, SPG3, MSH6, KAP104, ARH1, DUG2, SIM1, HAP4, RPA34, YHM2, ITR2, VAC17, ART5, HXT5, AFI1,
BET5, MRPL1, SSP2, YRO2, TPC1, ERG20, PLC1, NOP53, VPS41, CDS1, RMD9, KEL1, CDC42, SER3, PIN3, MMS4, DAM1, CMP2, SES1, PAU16, NUD1, SEC6, YRB30, PAT1, DYN2,
CHO1, SLS1, HHF1, RPS30B, PKP2, TY2B-OR2, CAJ1, TFC4, MFB1, GPI18, SEC2, DBP8, RRP9, DAD2, MDL2, AIM22, URH1, TDA2, TY4A-H, BUD4, RGD1, PAU20, YCK2, NDT80, SGV1,
NTH2, PNO1, PHO3, TES1, SAM1, PSD1, HOT1, RTC3, SSF1, PRB1, QCR7, PUS7, APS1, RFA1, ACB1, PMT4, PCM1, TY1B-BR, REX3, CAK1, KKQ8, QCR10, YEA4, UGX2, GDS1,
RRP4, HNT1, CDC40, SRP40, SEC16, ENA2, SSN8, MRM2, CAF16, REV1, BUD14, RRP1, CWC22, DUR1, ALG14, SFP1, VHC1, TLG2, TPD3, CAP2, AMD1, SHE1, MLC1, APT2, MTO1,
YJU2, SEC18, VPS29, TY1A-ML1, NAM8, SNT1, SAL1, IML1, VPS64, ENT5, GTR1, DIA2, SMD1, TAT1, GDA1, NDI1, PCL5, UPS2, PET54, SPO77, SOK1, COG3, MON1, OSH3, FRE3,
VID22, BUG1, NPR3, PEX29, IXR1, ERC1, YPK2, REI1, PRM8, LYS2, CWC23, RTS1, SET2, SNF8, DSE1, FAA4, FAS1, FUS3, AAP1, RIX7, EMC2, TOP2, FRT2, TMA7, SLM1,
IRC6, RTG2, TY1B-ML1, YBP1, POL2, SUC2, SLA1, LDH1, INO4, SNF2, TRM10, SNP1, JJJ1, RPS0A, BBP1, ADE4, YPP1, RPN5, ADH6, RPP1A, SEC63, RPS1A, ADH1, CHS6, HOS3,
TAF12, IWR1, SCJ1, RPO41, SSH1, FMP30, NOP14, JIP4, CEX1, TY1B-ER1, ATG41, DIA1, NEJ1, AIM11, PFD1, PIC2, CMK2, NUS1, DCD1, FLO10, RPS2, RUB1, MSH1, RPP1, SEC15,
TY1B-MR2, NHX1, PCF11, AIM21, STP2, SDC25, AIM25, SPE3, FTH1, CWH41, ARN1, BOR1, RTG3, RIM101, RRP46, NIT1, CYK3, LAG2, MDM1, SST2, CAR1, MSC1, NMD5, SEC59, KIP2,
TY4B-J, NSP1, ULP2, DSN1, HMI1, MTF1, WTM2, COX4, VFA1, GEF1, TOS2, AZF1, CRP1, PTC1, ARP4, HRR25, KNS1, QNS1, SPO73, MOH1, BOI1, TFB1, NTF2, COR1, FCY22,
SMX2, CRH1, PEX22, AQY1, ZDS2, YSY6, TY1B-GR1, TY1A-PR3, MED2, COX5B, NCP1, AAD6, RPG1, KIN4, RET3, MDM12, FKS1, COX8, PRS2, KAR4, PMT6, COQ8, MNN9, GON7, FCY2,
MKC7, CCT8, GOR1, PWP1, TIP20, PPH3, CTP1, PSY2, CSE2, MAS2, TCA17, VPS62, COS1, GRR1, SKM1, VPS65, TSA2, KAR2, RFA2, MPD1, PTK1, VID30, HDA2, TMA46, GDH2,
PAM16, THS1, EXO1, RAD59, CHO2, HHO1, AIF1, TSC13, MKS1, FBA1, MIF2, DUT1, BAR1, PRS3, APA2, CBP2, NIP100, GCN4, NAB6, TMS1, MES1, GCD6, RTN2, VPS16, RAD30,
VRP1, SCS2, TOM6, MAG1, AGC1, MOT3, SIC1, TPS2, MSH2, REC102, DAL3, ODC1, USE1, RAS1, MIG1, MND2, BUL1, HSC82, CKB2, PEX12, RMD6, FPR2, REC8, UTR2, TY2A-LR1,
AIR2, MHT1, OTU2, PAF1, TRX3, VPS69, TRK2, SDH2, AIM20, SLX8, NOP58, CDC12, CAT8, TOS6, SNF11, THI5, REV7, PXR1, NUP192, HXT4, RPL31A, MET18, MAC1, TY1B-PR2, GLR1,
GPN3, VMA8, AIM32, STE24, HOL1, DBP2, LIP2, SLM3, RAD57, SOG2, UBP15, LYS1, PTK2, BAG7, MRP2, BTS1, MET6, TAF11, AVT6, CLG1, CHC1, MET2, HSP104, ACL4, THR4,
IMO32, TDA10, TAD1, ARG80, NSA1, BCY1, CLB4, STP4, GIC1, COQ5, VPS33, KAR5, QCR8, SNG1, MIC26, DSD1, CSE4, CWP1, BER1, LYS12, RAM1, ACO1, FET3, COX18, ISN1,
TY5B, STE12, SKG6, SPC34, LEU3, DRE2, SEN1, RPL32, COP1, MET13, RET2, GMC1, YPS3, SRL3, YTA12, MNN4, NPC2, TOP1, SSB1, DPP1, TSL1, SUA5, RTN1, IMG2, GIS4,
PEX30, PDR16, PRP24, ATG34, COX13, NTO1, OST3, SSN3, SPT15, GLK1, RPS18A, SEC27, COS6, AYR1, GRS1, RPS17B, PRM1, RER1, TRM13, HST3, GNT1, SRL1, AHC1, SSK2, BMH1,
YFH1, RKM3, RPS21B, URB2, PMP2, ATG9, WTM1, YAK1, SWM1, HIR1, RVS161, KCC4, ERG2, EST1, CNA1, LSM1, ENB1, YAT2, MET3, STB6, UBC11, TUS1, MPT5, GGA2, PET130,
RPL21B, UTP20, ATP4, LAG1, SHY1, PIH1, DIG2, URA5, RCK2, LDB17, MCM6, RPS28A, FAR7, AIM6, FOL1, PPH22, MNP1, YHI9, RSM10, UBP13, SWR1, GIS1, RHO1, MRI1, MSM1,
UBC4, POP7, PFA5, TUL1, GCV1, FIP1, LOS1, RCF2, SYN8, RPL42A, NUP85, THG1, BFA1, IQG1, BUD5, DOT6, ADH2, RSM19, UBC1, GPA2, SAF1, ALD6, EMI1, PNC1, MCA1,
SRO7, TY2A-F, ETT1, GAL80, EFM2, CRG1, EXO70, MTC4, THO2, XYL2, TCB3, MGR3, TY1B-JR2, DPH2, HRD1, SBP1, TPI1, SPT2, COX7, SCD6, RPL8B, PUS9, GCR2, SWT1, MMM1,
HXK1, SLF1, TSR1, NHP2, RPL13B, TAF4, KTR4, SPB1, ASG7, NUP157, EGD2, POF1, RPL22A, KRE6, SEC53, LCB4, POC4, IRC7, FLC2, SFH5, POL30, RPB5, RPL17B, RRD2, HSE1,
SEC21, SAS5, YSP2, UGA1, RAD55, RAP1, FUR1, HXT1, PRE10, TMA22, OAR1, NUP49, HAL1, RPN4, ERP6, HAT1, TRP2, BNS1, CWC25, SLT2, PRP19, UPC2, IBD2, ELP4, TFA2,
RPS17A, BRE4, PSO2, MST27, TRM1, YNG2, SLI15, RNR4, PRO2, CDC7, TFG1, PMT7, VIP1, NAR1, PCL6, YSR3, SWT21, RDL1, MRPL33, MRPL23, OYE2, PAA1, HPF1, DGR2, GSY2,
PRS1, PUT4, PET494, TCD2, PRM10, GPP2, DOG2, AAT2, NAS6, PSH1, ACC1, CNE1, ATG10, ENT4, YRB1, ESF1, MTQ1, REC104, TOM71, DSE4, TPN1, SRL4, RRP3, AGE2, GCG1,
NUP57, TY1A-PL, ALR2, RGT1, TCB2, UBA4, FMP46, COG6, SPO21, ECM22, MTR3, AGX1, GPI17, SWM2, UFO1, KAP114, GRX3, HRK1, FPR4, BNA7, MTR10, PCP1, RRG9, MEP2, OPT2,
SFK1, YEF1, TBS1, DBP6, SUV3, TCD1, APN2, TY1B-BL, PBN1, TOS3, HAP2, RNR2, ECM27, RAT1, SNF12, RIM21, LAC1, GCD2, CPR7, ARO4, RPL20B, VPH2, TDH3, SNL1, RPL27A,
CDC48, MSN4, PRP21, CPR1, PET20, SPP1, PDR10, TY1A-DR5, CUE4, OAF1, KXD1, COQ4, SNX41, SRP14, PTH2, RAD23, HOM3, AIM34, VPS27, MFA2, IDI1, RIF1, SSB2, PMI40, SRB2,
MTD1, ERG8, VPH1, ZRT1, CTH1, SAM50, GVP36, REC107, ASK10, SRY1, MCX1, CTT1, MKK2, TDA9, SUP45, SIP2, PXA1, REH1, PEX27, ISA2, KRE33, ERG13, VPS38, IMH1, ENO1,
ADE12, PAN2, SAS3, VCX1, PMS1, SWA2, UNG1, MED1, SFG1, SFL1, MBA1, DRN1, MNT3, GAT3, NCR1, VPS71, CDC19, SEC39, RIB5, EMW1, POL5, VPS54, RFM1, TMA108, PEX34,
NTE1, NOP13, TIF3, SEC8, TY1A-ML2, MCR1, DRS1, NCE103, SHE10, RRT8, SPT8, RTK1, SIR4, MDM10, PSF1, CIR2, OMA1, MEC1, UBC5, NEW1, MDV1, ARC1, FLO9, KIC1, MDM31,
RKM5, CTL1, DAP1, PET127, MET28, BRL1, KTR7, RDH54, ORC2, NCA2, SEC3, CUS2, RRD1, ERG27, RPS30A, BNA4, VPS4, TY1B-LR1, ERP5, GLE1, STE20, CCE1, TIP41, EXO84, YBT1,
ANS1, CIT2, SSL2, GCV2, MRPL7, LSP1, FMP16, SSM4, HMG1, VTC2, MAP2, PEX21, PMA2, APC9, ELP6, HOS1, MGT1, DDP1, ATG4, MRP20, ANP1, SWI3, AIM10, SAR1, GUT1,
RPN11, HCS1, MPS2, CIK1, FKH2, MRPL10, BBC1, EPS1, CDC15, ATG8, VAM3, PFK2, ATG27, HSF1, HYP2, FUR4, GYP5, SRP68, CSG2, CDC33, AXL1, HGH1, BIG1, HXT12, AUS1,
CCT6, MRPL19, RPB2, MPC2, ATX2, SRP54, MTC1, THI6, MAS1, FKH1, ORT1, PFA4, GPI11, PHO12, ATG19, APE2, RPB9, MNR2, SYO1, ACO2, FMP42, ERV29, PRK1, GCD10, EAF5,
GND2, GPX2, PDC1, TRP1, MPP6, ILV1, SPS19, PIG1, PMT5, VTC4, RPO26, HBT1, COQ2, RPL22B, CPR6, ROG1, SKO1, RIB7, LCL3, CSM1, YHC1, MEP3, CDC16, MLP1, MET14,
FZF1, HYM1, AAD16, AGP3, NIP1, YTH1, GNA1, SFI1, GPI12, TPO3, RAD16, SRF1, SNQ2, AMD2, EUG1, YLH47, DCP2, SOL1, SDS3, HXT6, LTV1, MRX7, TEC1, AMN1, AHP1,
COX17, MIH1, PUP1, SCO2, SLY1, DUR3, PDR12, UTP22, NAM2, DAL81, CWC15, STB3, ROM2, JHD1, ILV5, MRPL35, SAY1, MAD1, SPC19, RTG1, THR1, MSB2, PEX17, RTC5, TEL1,
RPB7, NIF3, HCH1, ADA2, YKE4, FIR1, CBC2, CDC20, PEP7, MRPL3, VPS72, EUC1, CDC9, NPR2, GSF2, ARX1, BSP1, PEX14, SPC42, IPK1, NSI1, FAT1, GRX2, ADE13, GPI8,
PHD1, EST2, SPC110, PUT3, GPD1, AVO1, PRI2, MOT2, TMA64, SAP30, HSP42, PRP40, RPN14, GEX2, HKR1, MNL2, NOC2, PAP2, MRPL16, PTP2, SAT4, KES1, RPN12, ROD1, NUP145,
OST2, NOP56, ESL1, PEP12, CDC28, DFM1, REF2, TDA7, DAT1, RRI2, ACH1, BUD3, RPS16A, COG5, STE6, NPT1, SEG1, SPC105, RSP5, SNA3, IME1, SAP185, ARC18, QCR2, TYE7,
RGI2, HMT1, PRR1, RSF1, END3, UME6, IMD2, ERT1, RAV2, PRE8, SAS4, GLC3, CDC36, PUP2, RPS5, KGD4, CYS4, CST9, AGP2, EDC1, RKM1, PRS4, AMS1, BRE1, PGM2,
UAF30, DNM1, TWF1, MRX9, NUR1, RPL8A, POP5, CUP1-1, GEP4, ULS1, SHO1, LEO1, HUR1, RSC4, MBF1, SGS1, BEM3, CAN1, OXA1, AIM3, NUP100, SLM5, ORC3, DFG5, SEC72,
PRM15, MAK21, TY1B-LR3, GDE1, CUL3, KEG1, ECM33, IRA2, MAM33, YSP3, MRN1, UTP6, HUA1, TRM12, SVF1, BPT1, ARR3, PSD2, MCP1, STF1, CLP1, DAL5, RAD7, GDH3, CBS1,
NHP10, STE2, AIM4, THI22, ASA1, HHT1, TUF1, SLK19, GRC3, RPL33A, MUS81, CMS1, DPH5, MRPL22, FCY1, IES3, ADO1, VTC1, PUN1, EMI2, SAK1, PDA1, BAT1, ARO80, SER1,
SAM3, MRPL24, YCK3, YTA7, PRP18, PUS5, PRP42, DCN1, SRO9, CTK2, SNU114, YRM1, TPP1, RPA12, NAP1, RPL4B, PAU12, IMP1, FIG4, NRT1, NRM1, TRP4, GTF1, OTU1, SCT1,
RNP1, TSR2, UTP8, GUP1, SPT7, ERF2, RTF1, PRE7, ECM3, COX5A, RTT109, TY3B-G, DIE2, SRB7, ARE1, SNU13, RPL11A, SDC1, DDR2, THP1, ROK1, PPT2, UBP7, APL1, LOC1,
LEA1, NFS1, LRS4, SPO13, ABP140, HBS1, RPB10, ECM30, ALG5, SEC28, ACP1, EGD1, PUT2, VPS53, SEC20, NGG1, HSP78, BMT6, OPT1, GLO2, UMP1, DPH1, TIM18, RHO5, HRB1,
DTR1, PRP4, PDH1, FLO5, SWP1, VPS5, COY1, RRT7, TRI1, CRS5, SEN54, RED1, TY1B-GR3, PAU10, SUT1, GEA2, PDS1, YCK1, ICT1, CSH1, ERB1, ADD37, ATC1, RPL9B, RPS7A,
SGF29, PET117, HUL4, BOS1, PHO85, PML39, RPN7, SSP120, MRPL17, KOG1, UBP14, CCT5, YEH1, DFG16, HEM3, ATG17, VMS1, LSM8, URM1, GAS5, FMP10, MHR1, YRA2, HOR7, RGM1,
AFG1, PHB1, FCP1, ALG1, SWD1, SPC72, POG1, CBF5, OKP1, DCP1, SGN1, RUD3, LCB5, SMC6, TOA1, MED8, MRPL9, TOS1, BUD8, EMC3, VMA3, IZH2, POT1, GID7, PPZ2,
SDH5, ECM21, AQR1, RTT105, PET9, MAE1, CBT1, ERG1, RSC58, SYT1, JSN1, MSS11, KIN2, RPL38, ERG9, NAT3, GAR1, GTO1, SMC5, NOP9, RPL23B, NSR1, ECM10, UTP10, STE14,
PEX2, GRX4, RAD27, CKI1, SPS4, HRD3, CLB2, ENA1, SAN1, SYM1, SUL1, PYC2, GPG1, SGF11, PDI1, RPL41A, EXG1, ROT1, TY1A-LR4, OST6, CDC27, TY1A-DR4, PPQ1, TY1B-DR6, RSC3,
STE3, RAD51, ENT3, FMP40, RPA135, PGA2, TAF2, RNQ1, LYS20, BLI1, MAL13, IRC8, TAF6, AEP1, GAD1, VTA1, PCT1, SHE9, HXK2, HST4, PPR1, PTC6, MAK11, AIM2, NUP2,
YPS7, FIT2, PTA1, HRI1, TY1A-NL1, RPL29, BUR6, RPC31, RPN13, GPB1, COQ3, SNO3, MST1, CNN1, COX15, VPS30, ARF2, SVL3, DOM34, YOR1, SLX1, PRE4, PEX25, STP3, SKN1,
IRC20, ASC1, SGF73, RPL40B, PGA1, DAL80, SQS1, LAT1, LEE1, ABF2, ATP17, BUD16, MRX8, MAM3, YAP6, CBR1, CDC23, RFU1, DSK2, MIR1, AYT1, RGC1, FUN30, TAX4, ECT1,
UBC13, PHM7, SEC65, HSL1, DML1, CUP1-2, RPS10B, RRN7, SUT2, CHZ1, RPC11, ARG5, RPL4A, SCD5, RRP42, RGP1, GLO4, NAB3, HSP60, SHG1, SCH9, SHS1, PNG1, STE13, MLH3,
ILV3, BRP1, CTR2, SIR2, TY2A-GR2, RAD4, GIP2, URA7, LCL2, TY1B-GR2, AIR1, CLA4, NOP4, SAM2, PEP1, RRT14, HEL2, YAP1801, RPL26B, SAG1, CMC1, CAT2, RCO1, PAN5, KNH1,
BGL2, ERP1, UTP4, YRF1-1, VPS68, TY1A-DR3, POP8, IKS1, COF1, RPS27B, DEF1, PAU17, CSR1, APM4, GRX8, POL32, SDH4, SIR3, TPT1, TRX2, RGI1, GAT1, ORC6, SFH1, AKR1,
RCY1, ERP4, ICY1, APM2, ARL1, GCD7, HSP30, SNO2, BMH2, UBX3, CEP3, GIS3, BFR2, SUI2, BUB2, RCK1, RPL12A, DOT5, PAM18, BOP3, GET3, SLP1, PHO8, MRPL50, RML2,
PRP5, CDC3, ZAP1, GCN2, UBP9, HTL1, HIS6, IDH2, TNA1, MED11, FIT1, SAM35, PEX19, ENV11, RSC2, CHA4, BAP3, RAX1, VHT1, SLM2, TY1A-PR2, YCG1, MGR2, PCL7, HOS2,
APC1, RRP14, MIX23, LAP3, RSM7, CMK1, ENA5, STV1, RRM3, HFD1, SLC1, RPC82, ABD1, CYT2, FSF1, MRX11, SAP155, RBG1, WSS1, RPA43, EFM1, BNA3, MSC6, SRV2, PCL1,
DUN1, SOL2, BNA1, VMA16, RRP15, PEX5, POL4, TCM62, GEA1, RNT1, IES5, ROY1, YMD8, GEP7, ATP8, BUD27, GCD11, RPL14B, SRP21, DDR48, SPO22, YPT6, BRE2, MAL12, IRA1,
ERS1, PRP8, SIP5, SUA7, BNA5, CIR1, SDS24, HCR1, WHI4, NPL3, YNG1, MCT1, ISU2, MIP1, STM1, COX10, CDH1, FRQ1, SCL1, THI11, IFM1, KSP1, TAD3, SHU2, TPM2,
SIL1, ALK2, TPO5, GPI15, WSC3, CEF1, IOC2, MYO2, SRC1, IAH1, WBP1, INA17, SIS1, GDT1, PSK2, RPB4, MRPL11, SHM1, PCA1, TIF5, GPA1, SMM1, SCW4, EFM4, MYO1,
UBX4, SSC1, OXP1, TPK1, ALD5, RBK1, FPS1, FYV7, TAE1, GAL11, DCS1, RPL41B, PDR3, POP6, SMP1, MTM1, KEX1, DST1, HMRA2, MTH1, MAK31, YAP5, YAT1, COS2, PAU6,
GPR1, HEM12, DID2, LOA1, MPC3, AVT5, CFD1, MNT4, SPL2, ECM16, UTP15, CBF2, NHA1, TY1A-OR, SSN2, SKI6, LRO1, SEA4, PIF1, SPC98, VRG4, CIN4, CDC14, GPI14, PSY4,
PFS1, SMF3, TY1A-A, RTC4, FLC1, ERJ5, TPS3, ALG6, DHR2, NPY1, ECM19, CUE5, NPP2, FLO1, MRPL44, VBA3, YET1, KIN3, UGA2, YRR1, SEC13, TRX1, TRM7, GYL1, ATP2,
DTD1, MRS3, IKI3, HTB1, RNY1, POL3, TIM9, MVP1, MUM2, TAO3, PAU19, ARP5, BUD20, HNT2, CYC1, TY2B-GR2, GLG2, CLB3, SNT2, PET309, ANT1, TDA3, CTF8, HEM25, SRM1,
PAU15, TFS1, MCD4, CHL4, ZEO1, RRF1, BFR1, HIF1, DBF4, GET1, CTI6, PHM8, PRM3, SHM2, MRPL6, RIM20, KIP1, MUP3, MDM32, KDX1, PIL1, RPS23A, PNT1, ARG3, ALG12,
LCB1, BUD22, YAR1, STP1, HXT14, BIO3, PEX1, PGK1, FBP26, SNN1, BCP1, MID2, TY1A-OL, HCA4, MNS1, CHL1, AIM17, ECM25, PRM4, YEA6, SBA1, KGD1, SRB5, RPS8B, AIM24,
YRF1-3, KIP3, CLU1, RPL6A, MRPL4, TPK2, HOG1, UBR2, PRY1, GEP5, ATG18, RPL36B, TY1B-DR3, ISA1, RLP7, GLO1, STU1, HST2, LYS9, TDA11, SAP1, VMA7, RKM4, POP1, RAD17,
MDJ1, RSA3, ARI1, CDC24, URA3, RNH202, SBE2, PRY3, GAT2, TIM13, CTS1, BDS1, RRN5, MPP10, AIM36, LSB6, TY1B-MR1, ARO1, PMT3, TIM17, SNZ3, TAN1, ERG3, SNZ1, TY1B-DR5,
SWC3, FLR1, GND1, BRR6, ERG4, MMT1, PUB1, GGA1, CFT1, RCM1, MTR4, APL2, SHE2, PFF1, NRD1, NAF1, CDC60, NCS2, KTR5, CCL1, PHO11, TOF2, DBP3, RRP40, TPK3,
PAN6, YRA1, MET12, SHH3, KIN1, STE4, NNF1, TLG1, SRP72, PGI1, PCL8, LST4, YDJ1, NCS6, ELO3, MIX14, FEX1, OSW7, STR3, STE11, PRP39, NAT2, ACA1, TY1A-LR2, MSW1,
ADE6, SWI5, ARO7, RTT106, HSP32, EMC6, AAD15, YPD1, SRS2, CPD1, IGO2, FZO1, PKH1, SCC4, YMR1, FYV8, OPY1, ECM4, PCI8, OSW2, TEP1, RPS22A, ALG9, SKP2, TFB2,
CYC3, RPS26A, NGL1, RPS15, RPS7B, ACS1, COX6, AIM39, CPR4, TIF4631, TIM22, MGM101, NUP82, RPI1, SRL2, ZRC1, UBX5, PTC4, ARP2, SPT3, PIR1, HRT1, YTM1, VPS52, SHQ1,
SIP18, PSP2, SNT309, EDC2, MTG1, RPS14A, QCR6, TRZ1, PMP1, RFC3, GAL83, PRE5, ISC10, IMP4, MRP13, ASF1, NOC3, ATR1, RNH203, PIS1, ADE16, CDC5, SAW1, SPT16, RSC30,
HST1, PAU24, COX16, VPS75, RBG2, KAR9, NIT2, UTP21, OAF3, MCD1, SAC1, FIT3, SPC29, AIM7, TGL3, DCW1, PHO87, YAP1802, PDC6, KRI1, PXL1, APM3, SOH1, AST2, HAM1,
LAS21, ERG26, MAK10, LAS1, ASM4, MRPL37, IRC13, MET30, MED4, IZH1, PRP46, PRO1, ABF1, CSM3, CCT3, GRE3, ABZ1, TMN2, ULA1, RPL24B, CST6, PXA2, CMD1, LSB1, SKT5,
DIN7, TSC11, FRE8, YIP3, RAD3, SRD1, PML1, DUG1, YAE1, LEU9, POP4, MGA1, VOA1, OPI10, AAH1, THI74, SSA1, MDM20, ICL2, PRE1, PIM1, DBF2, ERR3, ACE2, PAU4,
ERG25, FMO1, CHS2, ATG38, TIM21, ADY3, KTR1, RPT3, FMP41, AXL2, PIB1, RUP1, GTB1, TIF6, CLB1, AHT1, AVT2, TY1B-PR1, CRD1, YRF1-6, HMO1, BCH1, PFS2, LSM4, BIR1,
ZRG17, IMD3, PET111, RPL16B, RPL24A, ALY2, RRN10, MET10, RIM11, CCT7, HXT7, FRD1, PAU14, RVS167, PRP2, CPT1, NTG1, PGM1, RAS2, RPN8, SNA4, NMA111, DGK1, ACM1, RDS2,
RRT6, THI3, OAC1, AEP2, IBA57, CAB3, SYF1, ENV7, KAP95, SPG5, UBP11, ZPR1, NOP1, MPM1, MFG1, VPS1, MGA2, SIW14, RPP2A, EGT2, TMA17, COS5, IMA3, PCD1, PHO91,
RRI1, PMT2, ADE1, YAF9, MEU1, TEA1, STE5, FHN1, ORM2, STO1, GRX6, TY2B-DR1, PUS1, MSP1, TOS8, YPQ1, WHI5, VPS17, PIR3, UTH1, HPA3, SHH4, TAH1, SUE1, BXI1,
FPR3, RME1, VMA6, RMT2, UTP7, SVP26, CSI1, MSA2, TFB4, MCM7, PPN1, ESA1, ERD2, PHA2, VMA11, KRR1, RPM2, RVB1, TY1A-MR1, RFC4, MRL1, PRS5, IZH3, SMC4, UGO1,
APC11, SOR1, MYO4, NIS1, LOT6, SSE2, SIT1, ALG13, PRE6, RPA49, RPL30, COG2, YIG1, HSP12, AAD4, PBP2, RTC6, TUB3, ARL3, TRM44, ASP3-2, SPI1, ENT1, MIC12, PBI2,
PUF4, VMA22, MRP49, HLJ1, QDR2, GFA1, LEU2, KTR2, TMA19, NUP120, CRN1, FLO8, SCO1, AME1, RPL37A, APP1, LRE1, TIM23, THI20, MEP1, CYS3, MRPS5, CIN5, RIB1, TAF14,
SKY1, QDR3, BNI1, ILV6, SEO1, PFA3, CLB5, RIM4, CUS1, DRS2, IOC3, RLP24, SUM1, YPT7, PDS5, GMH1, TPS1, PHR1, GAS3, SMC1, PAU18, PAU11, HTA2, REG2, RIM2,
PAL1, FAR1, DXO1, URA6, PSA1, ERO1, VTH2, VTS1, GIR2, RPL6B, KAP122, SED1, BDP1, PUS4, MSA1, RET1, YSH1, PAU8, BRR1, ATG13, CIN8, TIM54, ALY1, MSG5, HUB1,
SPO12, HXT8, SLY41, NGR1, YKU80, RXT3, ATP3, RIA1, LSM6, ARP10, CCW12, HTA1, PUF3, CRT10, MPH1, ARP6, BLM10, FLO11, GTS1, COG4, AIM29, CAP1, SHR3, RPL7A, LAM4,
RRP7, TRE1, KIN28, TY1B-DR4, TY1A-NL2, MRPL49, PAC11, FUN14, PAP1, ZDS1, MAF1, EMP24, CPA1, SMT3, FEX2, ERP3, OCA5, RTC2, ARR1, TPO2, NSG2, ASK1, STU2, VHS1, GSP2,
RPL1B, GAC1, IMD4, TY1A-BR, MUK1, TRS31, TFG2, MGM1, ATG5, FAR3, DSF2, SGD1, GIM5, VNX1, YIP5, IDP2, SKN7, NOP7, MTC2, BEM1, PAH1, ANB1, SPC97, RPL17A, TY4B-H,
GSH2, CTF4, ENP2, SCM3, FSH3, LSB3, ACF4, SET5, YOP1, RPO21, GIM3, RAD52, COA1, CAF130, TOM1, SOM1, UIP4, GSP1, GSC2, RGR1, YGP1, MCM10, FMP33, RPL34A, MPC1,
PHO5, SPP41, USO1, SBE22, DOA4, NOP2, RAD9, SPC24, GIS2, BCS1, SNX4, SEN15, SPB4, UBC7, NRG1, ASP3-4, CDD1, CDC34, UBP2, OSH7, NAM7, GTT1, CUR1, UGA3, DUG3,
FMP32, TOS4, BUD28, RSM28, RHO4, PEX4, BTN2, MCM4, AGA1, CHD1, CHS3, SPO11, CNS1, CRR1, KEL3, SIS2, SMI1, HIR2, MPE1, DET1, OSH6, LEU1, RPS24B, ARG4, ROX1,
ALG11, ALG2, PAU1, RRT13, YPR1, CAF4, ABZ2, PLP2, IRC24, RPN3, SNM1, NGL2, SUL2, PGS1, TY2B-DR3, TDA6, VAC14, YEH2, CYR1, ROM1, TDA8, COX14, MET22, CWP2, INO2,
YPC1, ASN2, ASE1, NQM1, HOM6, VPS35, CCW22, SSE1, CDC4, TOP3, VAB2, IDP1, LSM3, KRE5, CBF1, PRE3, ELP2, PRP31, MRPS35, PHM6, NOP8, UGP1, ERG12, MTQ2, CCT2,
THI4, DBP5, ICP55, VPS25, PMR1, APC2, RRS1, CPA2, HSH49, COQ11, OST1, HVG1, GSH1, SPP381, ESC8, UBX7, TGL4, TVP38, TFC6, CDC10, COX23, ARC35, XRN1, GAS2, TOM70,
RMD1, YPK9, HDA1, HSP150, REB1, YCP4, ATG20, ADH4, HUL5, PEP4, MRP10, DFG10, RPS13, VMA21, NST1, LHP1, ATG15, DSS1, ARO9, UBP3, PUF2, POR1, SLX5, MSF1, YIM1,
COS9, TGS1, TY1B-ML2, MAK5, ELO2, NUP188, ALR1, BSD2, AVT7, UFE1, BCK1, CMR1, KRS1, LTE1, LCB3, TYW3, ATP11, RAD5, RSE1, YOX1, UTP11, MNN5, HSP33, XBP1, PHO80,
VMR1, TRP5, HAC1, CAD1, RPS29B, RRP6, ELM1, VPS36, NTC20, RIM8, PUF6, RSM22, ERG6, IRR1, GPI13, GPM1, EFM3, RBD2, MDR1, GBP2, JEN1, GIP4, FOL3, SLD3, TAZ1,
GEM1, POS5, ENO2, PDR11, FAF1, NOB1, TY1A-GR1, LDB7, ECL1, ZPS1, SPE4, ZIM17, HFA1, NUC1, IRC3, ADI1, SDS22, DPB3, RAD10, PER33, RAV1, NUP170, HDA3, BUD21, PUP3,
PSE1, HO, MBB1, CRM1, HAL9, LEU5, PEX8, YDC1, TY1A-DR2, YUR1, YHC3, ORM1, ZTA1, GOT1, CIS3, VPS13, TAF1, PCS60, TY1A-ER1, SED4, RDR1, JAC1, NEM1, SPC25, SAM37,
NMD2, SPA2, TRR1, TIF34, LUC7, DIB1, HSP26, AAT1, HER1, INN1, RFA3, MGS1, MSL5, VPS34, RPC40, SLD7, MET7, SPC2, OCA6, VPS55, URA8, TOM20, SCS7, RAD33, VHR2,
SEF1, TY1B-OR, ALE1, NNK1, CLN2, TAH11, HSL7, RRP17, RPL3, DBP10, NUP1, FAR10, TIF35, EEB1, ADP1, RPL28, SFM1, THI12, HSP10, GLE2, DSL1, MRX3, NCB2, MRPL8, FDC1,
IES1, MSN2, RGA2, TY1A-GR2, VPS45, TIR2, EAP1, ARN2, PFK26, RAD54, SNZ2, RSF2, MPS3, PAC1, RNR1, HEM2, YND1, ERV14, PRP45, APL5, LSM7, IZH4, AFT1, PST2, DAL2,
NPL6, KCS1, AKR2, TY2B-F, STH1, SSY5, RSM23, RPL21A, DUS1, SIT4, RPL16A, HIP1, NMT1, ARE2, SEC26, TEX1, ATG2, UTP13, SOD2, TDA4, PTH1, MYO3, CBP3, TY2B-DR2, RPP2B,
ZWF1, BCH2, CKS1, MRPL36, HUA2, LSM12, SRN2, RPS25B, RER2, IRC4, SMY1, DAD1, ILS1, ROG3, GIM4, BOL2, YJR084W, TRS65, ADE2, KIN82, VID24, YOS9, TY1A-JR1, MDJ2, EFR3,
SKI8, COX9, DID4, TYS1, CWH43, GAA1, TRS85, PER1, PEP8, RNH70, PKR1, MET17, IFA38, EPL1, FOB1, SER33, ATG32, SPO16, MSS116, MDS3, IML2, RMD8, SCC2, TSR3, PAU13,
ORC4, FUN19, MSS51, YPQ2, HIS1, RFX1, CTM1, CCT4, MRS6, SRB4, LPP1, NUP116, SEI1, ROX3, SLX4, GUK1, CUP2, MOD5, MYO5, ATG36, TCP1, ATP7, PIN4, NOC4, ERP2,
PNS1, VAS1, PKP1, SOL3, VBA2, PHO81, KAR3, LDB18, PET8, CAF40, EHT1, ERG7, TRM82, FYV4, SMY2, EST3, UBA3, ASP1, DHH1, PBY1, RPS3, SOL4, URA1, SML1, NPR1,
FMP52, ATG7, PCL9, IML3, GIN4, HEM15, ILM1, RCR2, IVY1, RPL18A, NPL4, YMC2, FRA1, PRD1, ATO3, BUD2, CKB1, MMS22, GCN1, PRP43, TMN3, TFB3, RRP36, EXG2, SUP35,
TY2A-DR3, DSF1, CDC1, HXT13, NBP2, MZM1, MTC5, SHP1, FAA3, STB5, STB1, TY1A-GR3, BST1, UIP5, YVH1, ARV1, RPL15A, SUN4, AAD3, UBC8, UBX6, YML6, MRF1, PGA3, CUP9,
FHL1, MAP1, RPC37, MIM1, SPS100, EMP46, HAS1, HER2, HSH155, SLG1, RAM2, SFB2, RCN2, ERR2, PAM17, WAR1, RTT102, DPB11, CBP6, YIP4, PDR1, MRC1, GET2, YBP2, CTF3,
NUP84, CTF18, BOP2, RKI1, SMC2, MIC19, RCL1, VHS2, SSS1, CNB1, YEL1, PTC3, LSM5, CCC1, SPR6, TY1A-LR3, NOG1, MMF1, TIM12, NRK1, ARG81, SWI1, VTI1, SPG1, GRE2,
SCP1, NNT1, MLP2, HRQ1, PMP3, BAS1, MDH3, LDB19, HAL5, CCC2, SMC3, HMG2, SDH7, CCS1, ELP3, COG8, THP2, HOS4, PEX15, MRPS28, PPA2, PHO84, TRS130, LST8, NRP1,
SPO7, NOP6, PMA1, SHE4, RTP1, MGR1, HMS2, RPL42B, ICL1, ECM5, CTR9, RPL11B, VTH1, NAN1, IRC15, RNH201, RPL33B, CLN3, CCW14, NSA2, HUT1, YGK3, TRL1, STE18, HIS5,
TFC8, IGO1, PGC1, DYN1, COG1, TUB2, ISR1, GYP8, MET1, PAN3, ARG2, PMU1, SLA2, MVD1, MCH4, PLB3, MCM2, MEX67, APA1, NNF2, PRP28, IKI1, HEM4, CYC8, SSZ1,
PRE2, UTP14, DNF1, INP54, MEF2, LYS4, BUD26, RPA14, ATP19, PPG1, UBI4, PAR32, UTR4, UFD2, IMP3, XKS1, PET122, PCL2, ISW1, SPP2, JLP1, VPS21, BIT2, SKS1, FRS2,
SPT20, CHK1, YUH1, GIC2, CKA1, DBF20, OSM1, SGT1, JNM1, CCM1, ADE8, SIF2, QRI5, ODC2, PTP3, IRE1, RFT1, XPT1, MOB2, HOM2, YMC1, ICE2, TFC3, MRH1, ESP1,
ASR1, LGE1, DPB2, PEX3, GRE1, MPH3, TRM112, APS3, YEF3, ATP23, SET6, PPM1, KRE28, YCH1, PTM1, URN1, SWD2, FAA1, SWS2, ATG40, MMT2, UIP3, TIM11, GLO3, TOF1,
LSM2, HXT11, RBL2, MRX6, TCO89, ATP12, ZRT3, PDR15, RAD14, SNF5, LDS1, RIO2, DSS4, SCW10, REE1, TSC10, SDH3, VPS73, CSI2, STD1, CMC2, ISW2, RNA14, OCA4, TY2A-OR2,
IPP1, CBP1, GLG1, OCH1, MRPS8, CFT2, TY1B-NL2, MSN1, DIG1, MRP4, RPL10, AQY2, IMA5, ARP3, MID1, PMC1, RPH1, DLT1, RPF2, FAR8, PYK2, BUD17, MRPL39, PAC2, ASI2,
RPF1, YPS6, SAC7, DFR1, CDC21, BNI5, GPM2, ADR1, VPS63, UBS1, GIP3, GCR1, KEL2, NDC80, GPX1, PRO3, TSA1, VPS74, ECM9, AIM41, PTI1, KHA1, ADD66, PZF1, PAM1,
TEF4, POP2, DUS4, EMC5, ERV15, ATG16, PKC1, MCH5, UBP6, RSA4, FYV6, TDH2, VMA2, RCF1, MRPL20, SGO1, SPE1, SWC4, BDF1, UBC9, RPB11, RPS6A, MRS1, TOR2, VPS9,
SEC61, TVP18, RDS3, TDA5, RPS18B, CCH1, MDG1, TOD6, ASP3-1, DAP2, CCZ1, GWT1, FRT1, MIC27, ETR1, GCN3, ARP1, RFS1, SEG2, YSC83, LSB5, DUS3, HNM1, PTR3, PRP6,
NKP2, SYS1, MNN10, COS3, PUT1, MIA40, PRY2, GTT2, GCN20, MXR2, NOP10, AVO2, SPO14, GLT1, IES2, TDH1, RPL12B, FIN1, RKM2, TY1B-A, GOS1, NOT3, RPS26B, TMA10, CDC73,
MLH2, RPL19B, ABP1, MCH1, YIP1, TY1A-JR2, POA1, YEN1, RPL26A, PEX28, DGA1, APL3, VMA10, JID1, ECM32, SOV1, CTR3, TAD2, KEI1, DYS1, MVB12, YCT1, SFB3, SSU72, MBR1,
YFT2, TY1A-PR1, RGA1, LSG1, OSH2, CKA2, COS4, RHO3, BUD30, UTR1, LSC1, RHB1, SCY1, SDT1, MRP1, TY1A-H, GLN3, RPD3, THP3, MRS4, AAC1, RPS11B, ARG82, TDP1, IPT1,
RPL27B, ASP3-3, TOK1, MET32, CLD1, CAF120, SEC9, USA1, RPS8A, SIN4, NMD3, ATG26, BCK2, PHB2, CAB5, WHI2, ESF2, ELA1, CBP4, RPS22B, GYP1, BET2, AGE1, EHD3, COT1,
RRP12, MUP1, CET1, KGD2, MCM21, YHB1, ISM1, IME2, RAD2, PDR5, TRM732, EPT1, RPL9A, RPS21A, XDJ1, RMA1, SIR1, REG1, TRM11, CPR2, MDE1, ECM7, CIN2, ALD2, MRPS12,
PDE2, COX20, CDC8, SMX3, KTI12, RRP43, NOP19, OM45, RPS4A, RPN10, SRB6, EBP2, DPL1, HEM13, NUT2, AIM46, DED1, FES1, SNA2, MSB1, NEO1, PEP5, DCC1, FUB1, TAF8,
DNA2, HXT9, CYB2, GLC7, YRF1-7, EMP70, MRS2, STP22, UPS3, TY1A-DR6, SPT23, GUA1, SOF1, RAD53, BET1, SSY1, ORC5, DCR2, AIM14, ATG11, YPT52, YRF1-4, TOM40, TY2A-C, ATX1,
TEL2, MSC2, NIT3, GSY1, STT3, ACF2, ENT2, ALD4, SSO2, NSE4, SNF6, MOB1, MET31, SPT21, RIM13, SYH1, AUA1, APL6, SEC12, CSC1, GGC1, NHP6B, MSE1, RPL7B, POL31,
EAF3, MSC3, MSY1, KRE1, SPT5, PGD1, TY1B-JR1, SSO1, ANR2, STB4, STB2, NSE5, IST1, YIF1, VBA1, CDC31, CIC1, RCR1, RPL43A, LYS21, GDH1, MDY2, ELF1, RIB3, CEM1,
AST1, RPL37B, TOM5, RAX2, RCE1, YKU70, ECM14, TGL5, RPO31, MSK1, ISY1, HPT1, RKR1, MRH4, AHC2, RIX1, CDA2, INP1, HLR1, SPF1, IES6, YAP7, COX19, FEN2, URK1,
NSE1, RSA1, ERD1, PIB2, YLF2, MHP1, PDX3, CSF1, PFY1, ARO3, BEM4, PRC1, NFI1, HSP31, NUP133, NFU1, SWP82, PAU5, CDC26, VPS8, RQC2, RMD5, SLD2, REX2, SAH1,
NBP35, GPD2, RIB4, NUF2, FSH2, SIN3, BMS1, TSR4, BIO2, HIS4, AHA1, SOD1, MIT1, ECM31, PTC7, UFD1, PPT1, MCM3, LAS17, TY1A-DR1, RPS23B, ARF1, PAI3, THI80, FMC1,
SET1, MDM38, MAD3, MRPS18, ALD3, GDB1, NAT1, TRM9, INH1, JIP5, YNK1, RSC1, MTR2, PSF2, HSP82, RRG7, TRP3, GAL2, TY1B-LR2, MIX17, VMA4, SNU66, NUP42, TIS11, BUB1,
ESL2, MRM1, TRM2, MSD1, IRC22, GET4, PMT1, THO1, SLX9, ITC1, HEM14, TIM10, RDS1, ERR1, RLI1, YME1, AIM33, LIP5, RPS31, WSC2, BUD19, CAX4, FUS1, RGD2, LTP1,
MAG2, COA6, TY2B-LR1, TIR3, GYP6, TIF1, SFT2, MET8, ERG24, ATP1, MRPS16, SMB1, CWC27, SWI6, TY1A-BL, RPL36A, DIC1, GUT2, UBA1, HRT3, MKK1, TIM8, FYV10, SWH1, CLF1,
FOL2, LIP1, RPS25A, VAN1, CLN1, BUD9, SEC17, CPR5, RPL35B, SNC1, RSM25, ATS1, MEH1, MUD2, IPI3, TY1A-ER2, ASN1, VPS61, COX12, TIR1, SHU1, IFH1, SIA1, FMP25, BOL3,
PWP2, PRM5, ZRT2, BUD6, TY3B-I, RPL40A, LSC2, INP2, NTA1, MKT1, PAU2, YRF1-2, FUN12, MRP21, SAC3, ELC1, MRP7, STE7, INP53, GAB1, OCT1, IDS2, TIP1, OMS1, ATP18,
RPS6B, MRP8, YAH1, RAD6, RPN1, DLS1, STE23, TRR2, NIP7, LPX1, AAD14, LEM3, INM1, MCM5, AIM44, PHS1, LOT5, SPT6, MSR1, BIO4, NKP1, PRP11, CAT5, TUB1, FAD1,
HEH2, ATP22, SPR1, RPL25, MRPL38, GPH1, TAF3, SEC11, PIN2, AVT1, PAC10, ATP5, ERG28, THI7, IST2, CRZ1, RXT2, TPO4, AFG2, ATF2, CGR1, APQ12, RPS16B, SUI3, SEC23,
SNF1, SMD3, MATALPHA2, SGA1, MNL1, YPT35, TCB1, YPT10, APS2, RPL19A, RGS2, ECM38, SHB17, TMA23, APN1, NDE1, RIT1, AIM26, PSP1, POP3, FOX2, NPP1, HSM3, SUR7, CYC7,
UBP10, EXO5, COQ6, ALK1, CPS1, PRP22, PBP4, SYG1, TTI1, DLD3, GLN1, MRPL32, KEX2, PSF3, IDH1, LPD1, MOT1, PHO90, IPI1, SPT14, PRE9, ALG3, MSH3, OM14, SLM4,
MCM16, MDM36, IRC25, LAM6, SNO4, SCW11, YET3, MET16, EMP47, PLB2, DAL7, EAF7, NCL1, UBP5, GPI2, CIA1, ISC1, ALO1, MMP1, FRE6, GTT3, RVB2, PAB1, TAF9, BSC1,
RBA50, MEF1, LIF1, FSH1, VPS3, CDC37, ADE3, YIH1, GPN2, URE2, SDA1, CAB1, EFM5, PRR2, RPS24A, TOA2, TY1B-OL, DIF1, CTK1, YET2, BPL1, GFD1, UTP5, ECM2, RPS20,
ARG8, LIN1, QCR9, PET100, RPL15B, MCM22, NOP16, RTT10, BEM2, PRT1, GPT2, VAC7, DNL4, RPS4B, GRX5, MLC2, NRG2, SMP3, RSR1, KAR1, CRC1, TY1B-PL, OLE1, STI1, TY1B-DR1,
PAU23, MIG2, TIM44, URA10, MSS18, MRPS17, MIS1, NBA1, ARC15, CAB2, ICS2, AUR1, MSN5, XRS2, YRF1-5, TRM3, LHS1, YAP3, TY3A-G, TY1B-NL1, DPS1, SEH1, GPP1, MXR1, AGP1,
FAU1, KRE9, NOG2, SPP382, BRX1, RAD26, RIP1, SNF4, ARF3, CEG1, HAT2, TRA1, UBC12, YKT6, ACS2, ATG21, RPA190, KAP123, DSE2, YPT1, COX11, ATP20, SGT2, FMN1, SRB8,
FUN26, RIB2, DBP1, GRH1, SIP1, UBP12, MUB1, HSV2, GPI10, GYP7, SME1, OPY2, RPC34, TMA16, OCA2, EMC1, SSU1, TRF5, CTR1, GRS2, SND1, GTR2, AFT2, APL4, UBP1,
OST5, RLM1, MET5, FIS1, FMP27, MDM34, RPS9B, INP51, RNA15, TFC7, RPL5, TYR1, SER2, TVP15, LAM5, ECM29, SHE3, MDH1, GDI1, TEF1, DOT1, BCD1, GPM3, DOG1, SIZ1,
NUG1, RSM18, BUD32, MSH4, BUD23, UTP25, SSL1, COS111, ASI1, VIK1, SDO1, AKL1, BET3, NVJ1, YHP1, ARB1, VPS24, ERG11, MSB4, ILV2, HOT13, VPS28, RAD18, MED6, YRB2,
LYS14, AOS1, LYP1, HAP1, GCD1, DIS3, SEY1, LIA1, UTP23, ARG1, ARP8, SEC66, PDX1, MNN11, ALG8, DYN3, GLN4, GZF3, TMC1, COQ1, MED7, PDC5, THI21, UTP9, DIM1,
DLD2, SYC1, GRX7, YFH7, SNX3, SGE1, SPN1, HNT3, SED5, SKI3, REA1, SXM1, RCN1, BET4, RPL20A, VPS60, COQ10, PPZ1, RFC5, HMRA1, MRPL13, TRS20, SEC62, LNP1, ECM1,
VHR1, RPC19, PIG2, IME4, SPS1, NIC96, CHS5, CST26, PAD1, EAR1, ATM1, PNP1, TY2A-OR1, SHR5, DJP1, TRM8, ATF1, TTI2, PRM6, FCF1, RSM27, ELO1, PYC1, ASI3, MTC6,
ALT1, UPF3, SND2, YPT32, RFC1, PPE1, TYW1, HIS3, DEP1, GSM1, RPT2, SEC10, SCM4, IRC21, BIK1, KTR3, POM34, UBC6, NYV1, YPT11, SNF3, PFK1, SEC7, GPB2, NDD1,
BNI4, NOT5, PKH2, CNM67, NET1, ISF1, CSL4, PTR2, CHS1, EBS1, YPT31, SSA4, SWI4, GPI19, BDF2, MCM1, VID27, HXT16, DCS2, RTS3, UME1, SUB1, SNU23, GCY1, AFG3,
TIF11, CAB4, SMF2, RSM24, NOP12, GID8, RPS1B
